Organism: Schizosaccharomyces pombe
Source: PomBase single-locus phenotype annotations (part 7 of 7)

Genes whose perturbation gives this phenotype, continued:
- mic26: mic26delta (deletion, microscopy) PMID:23697806
- clr3: clr3delta (deletion, microscopy) PMID:23697806
- fan1: fan1delta (deletion, microscopy) PMID:23697806
- SPOM_SPAC1B3.02C: SPAC1B3.02cdelta (deletion, microscopy) PMID:23697806
- alp16: alp16delta (deletion, microscopy) PMID:23697806
- rhp23: rhp23delta (deletion, microscopy) PMID:23697806
- shm1: shm1delta (deletion, microscopy) PMID:23697806
- scs7: scs7delta (deletion, microscopy) PMID:23697806
- bem46: bem46delta (deletion, microscopy) PMID:23697806
- elg1: elg1delta (deletion, microscopy) PMID:23697806
- rum1: rum1delta (deletion, microscopy) PMID:23697806; rum1delta (deletion, cell growth assay) PMID:8598285
- med13: med13delta (deletion, microscopy) PMID:23697806
- SPOM_SPBC1271.07C: SPBC1271.07cdelta (deletion, microscopy) PMID:23697806
- SPOM_SPAC25B8.18: SPAC25B8.18delta (deletion, microscopy) PMID:23697806
- mic10: mic10delta (deletion, microscopy) PMID:23697806
- rpl3002: rpl3002delta (deletion, microscopy) PMID:23697806
- nsk1 (Clp1-interacting, microtubule plus-end binding Nsk1): nsk1delta (deletion, microscopy) PMID:23697806
- apc15: apc15delta (deletion, microscopy) PMID:23697806; apc15delta (deletion, microscopy) PMID:12477395
- pfd4: pfd4delta (deletion, microscopy) PMID:23697806
- SPOM_SPAP27G11.16: SPAP27G11.16delta (deletion, microscopy) PMID:23697806
- ent3: ent3delta (deletion, microscopy) PMID:23697806
- cqd1: cqd1delta (deletion, microscopy) PMID:23697806
- SPOM_SPAC513.02: SPAC513.02delta (deletion, microscopy) PMID:23697806
- sre1: sre1delta (deletion, microscopy) PMID:23697806
- nbr1: nbr1delta (deletion, microscopy) PMID:23697806
- SPOM_SPAP14E8.05C: SPAP14E8.05cdelta (deletion, microscopy) PMID:23697806
- man1: man1delta (deletion, microscopy) PMID:23697806
- opy1: opy1delta (deletion, microscopy) PMID:23697806
- met17: met17delta (deletion, microscopy) PMID:23697806
- SPOM_SPCC622.15C: SPCC622.15cdelta (deletion, microscopy) PMID:23697806
- ntu2: ntu2delta (deletion, microscopy) PMID:23697806
- nro1: nro1delta (deletion, microscopy) PMID:23697806
- bub3: bub3delta (deletion, microscopy) PMID:23697806
- ppk14: ppk14delta (deletion, microscopy) PMID:23697806
- tom7: tom7delta (deletion, microscopy) PMID:23697806
- SPOM_SPAC3H8.04 (chromosome segregation protein): SPAC3H8.04delta (deletion, microscopy) PMID:23697806
- mrpl44: mrpl44delta (deletion, microscopy) PMID:23697806
- SPOM_SPBPB2B2.07C: SPBPB2B2.07cdelta (deletion, microscopy) PMID:23697806
- SPOM_SPBC216.03: SPBC216.03delta (deletion, microscopy) PMID:23697806
- rad13 (DNA repair nuclease Rad13): rad13delta (deletion, microscopy) PMID:23697806
- SPOM_SPAC3H1.08C: SPAC3H1.08cdelta (deletion, microscopy) PMID:23697806
- SPOM_SPAC869.03C: SPAC869.03cdelta (deletion, microscopy) PMID:23697806
- spa1: spa1delta (deletion, microscopy) PMID:23697806
- tma22: tma22delta (deletion, microscopy) PMID:23697806
- srr1: srr1delta (deletion, microscopy) PMID:23697806
- SPOM_SPAC18B11.03C: SPAC18B11.03cdelta (deletion, microscopy) PMID:23697806
- are1: are1delta (deletion, microscopy) PMID:23697806
- rps1502: rps1502delta (deletion, microscopy) PMID:23697806
- SPOM_SPAC3C7.04: SPAC3C7.04delta (deletion, microscopy) PMID:23697806
- rad9: rad9delta (deletion, microscopy) PMID:23697806; rad9::ura4+ (disruption, Not assayed or wild type, microscopy) PMID:9566891
- atp23: atp23delta (deletion, microscopy) PMID:23697806
- aph1: aph1delta (deletion, microscopy) PMID:23697806
- SPOM_SPBCPT2R1.04C: SPBCPT2R1.04cdelta (deletion, microscopy) PMID:23697806
- rps2401: rps2401delta (deletion, microscopy) PMID:23697806
- akr7: akr7delta (deletion, microscopy) PMID:23697806
- SPOM_SPAC644.13C: yip4delta (deletion, microscopy) PMID:23697806
- pph3: pph3delta (deletion, microscopy) PMID:23697806
- kap114 (karyopherin/importin beta family nuclear import signal receptor Kap14): kap114delta (deletion, microscopy) PMID:23697806
- naa30: naa30delta (deletion, microscopy) PMID:23697806
- SPOM_SPAC869.09: SPAC869.09delta (deletion, microscopy) PMID:23697806
- rnf170: rnf170delta (deletion, microscopy) PMID:23697806
- kex1: kex1delta (deletion, microscopy) PMID:23697806
- mei2 (RNA-binding protein Mei2): mei2delta (deletion, microscopy) PMID:23697806
- gpi7: gpi7delta (deletion, microscopy) PMID:23697806
- htr11: htr11delta (deletion, microscopy) PMID:23697806
- ppr5: ppr5delta (deletion, microscopy) PMID:23697806
- SPOM_SPAC5H10.03: SPAC5H10.03delta (deletion, microscopy) PMID:23697806
- SPOM_SPCC1183.02: SPCC1183.02delta (deletion, microscopy) PMID:23697806
- erg31: erg31delta (deletion, microscopy) PMID:23697806
- dpb4 (DNA polymerase epsilon subunit Dpb4): dpb4delta (deletion, microscopy) PMID:23697806
- ada2: ada2delta (deletion, microscopy) PMID:23697806
- adh1: adh1delta (deletion, microscopy) PMID:23697806
- SPOM_SPAC30D11.14C: SPAC30D11.14cdelta (deletion, microscopy) PMID:23697806
- osh3: osh3delta (deletion, microscopy) PMID:23697806
- sub1: sub1delta (deletion, microscopy) PMID:23697806
- hxk1: hxk1delta (deletion, microscopy) PMID:23697806
- vps38: vps38delta (deletion, microscopy) PMID:23697806
- arp9: arp9delta (deletion, microscopy) PMID:23697806
- aar2 (U5 snRNP-associated protein Aar2): aar2delta (deletion, microscopy) PMID:23697806
- SPOM_SPBC31F10.17C: SPBC31F10.17cdelta (deletion, microscopy) PMID:23697806
- bag101: bag101delta (deletion, microscopy) PMID:23697806
- yip3: yip3delta (deletion, microscopy) PMID:23697806
- ppm1: ppm1delta (deletion, microscopy) PMID:23697806
- tsn1: tsn1delta (deletion, microscopy) PMID:23697806; tsn1delta (deletion, microscopy) PMID:18062930; tsn1+ (wild_type, Overexpression, microscopy) PMID:18062930
- rpb7: rpb7+ (wild_type, Overexpression, microscopy) PMID:25530312
- tbc13: tbc13delta (deletion, microscopy) PMID:23697806
- txc1: txc1delta (deletion, microscopy) PMID:23697806
- rbd4: rbd4delta (deletion, microscopy) PMID:23697806
- lsd90: lsd90delta (deletion, microscopy) PMID:23697806
- vps5: vps5delta (deletion, microscopy) PMID:23697806
- SPOM_SPBC947.06C: SPBC947.06cdelta (deletion, microscopy) PMID:23697806
- dcr1 (dicer): dcr1delta (deletion, microscopy) PMID:23697806
- rtc3: rtc3delta (deletion, microscopy) PMID:23697806
- SPOM_SPCPB16A4.06C: SPCPB16A4.06cdelta (deletion, microscopy) PMID:23697806
- pvg2: pvg2delta (deletion, microscopy) PMID:23697806
- sdd3: sdd3delta (deletion, microscopy) PMID:23697806
- puf2: puf2delta (deletion, microscopy) PMID:23697806
- rps2201: rps2201delta (deletion, microscopy) PMID:23697806
- dsc5: dsc5delta (deletion, microscopy) PMID:23697806
- sst6 (ESCRT I complex subunit Vps23): sst6delta (deletion, microscopy) PMID:23697806
- SPOM_SPBP19A11.02C: SPBP19A11.02cdelta (deletion, microscopy) PMID:23697806
- php3: php3delta (deletion, microscopy) PMID:23697806
- mug106 (protein mug106): mug106delta (deletion, microscopy) PMID:23697806
- rqc2: rqc2delta (deletion, microscopy) PMID:23697806
- SPOM_SPCC594.04C: SPCC594.04cdelta (deletion, microscopy) PMID:23697806
- mug128: mug128delta (deletion, microscopy) PMID:23697806
- efm3: efm3delta (deletion, microscopy) PMID:23697806
- fip1: fip1delta (deletion, microscopy) PMID:23697806
- gcd1: gcd1delta (deletion, microscopy) PMID:23697806
- emp46: emp43delta (deletion, microscopy) PMID:23697806
- SPOM_SPCC126.11C: SPCC126.11cdelta (deletion, microscopy) PMID:23697806
- fft3: fft3delta (deletion, microscopy) PMID:23697806
- moc3: moc3delta (deletion, microscopy) PMID:23697806
- cif1: cif1delta (deletion, microscopy) PMID:23697806
- ubp7: ubp7delta (deletion, microscopy) PMID:23697806
- ubc1: ubc1delta (deletion, microscopy) PMID:23697806
- cox5: cox5delta (deletion, microscopy) PMID:23697806
- SPOM_SPAC11D3.04C: SPAC11D3.04cdelta (deletion, microscopy) PMID:23697806
- etf2: etf2delta (deletion, microscopy) PMID:23697806
- ubc6: ubc6delta (deletion, microscopy) PMID:23697806
- asn2: asn2delta (deletion, microscopy) PMID:23697806
- bgs4: bgs4delta (deletion, microscopy) PMID:23697806
- SPOM_SPBC119.16C: den11delta (deletion, microscopy) PMID:23697806
- SPOM_SPAC977.06: SPAC977.06delta (deletion, microscopy) PMID:23697806
- nup124: nup124delta (deletion, microscopy) PMID:23697806
- SPOM_SPAC4H3.01: SPAC4H3.01delta (deletion, microscopy) PMID:23697806
- uve1: uve1delta (deletion, microscopy) PMID:23697806
- SPOM_SPCPB1C11.03: SPCPB1C11.03delta (deletion, microscopy) PMID:23697806
- rpl1502: rpl1502delta (deletion, microscopy) PMID:23697806
- rpl3802: rpl3802delta (deletion, microscopy) PMID:23697806
- sdh3: sdh3delta (deletion, microscopy) PMID:23697806
- hhf1: hhf1delta (deletion, microscopy) PMID:23697806
- SPOM_SPBC19C7.11: SPBC19C7.11delta (deletion, microscopy) PMID:23697806
- nrd1: nrd1delta (deletion, microscopy) PMID:23697806
- qcr8: qcr8delta (deletion, microscopy) PMID:23697806
- ogm2: ogm2delta (deletion, microscopy) PMID:23697806; ogm2delta (deletion, microscopy) PMID:15809069
- eaf7: eaf7delta (deletion, microscopy) PMID:23697806
- inp53: inp53delta (deletion, microscopy) PMID:23697806
- hrp3: hrp3delta (deletion, microscopy) PMID:23697806; hrp3delta (deletion, microscopy) PMID:25602522
- SPOM_SPCC794.06: SPCC794.06delta (deletion, microscopy) PMID:23697806
- nca2: nca2delta (deletion, microscopy) PMID:23697806
- win1: win1delta (deletion, microscopy) PMID:23697806
- pca1 (metacaspase Pca1): pca1delta (deletion, microscopy) PMID:23697806; pca1delta (deletion, microscopy) PMID:15797925
- SPOM_SPBC21C3.14C (uncharacterized protein): SPBC21C3.14cdelta (deletion, microscopy) PMID:23697806
- nhe1: nhe1delta (deletion, microscopy) PMID:23697806
- agn2: agn2delta (deletion, microscopy) PMID:23697806
- guf1: guf1delta (deletion, microscopy) PMID:23697806
- dsk2: dsk2delta (deletion, microscopy) PMID:23697806
- rps2202: rps2202delta (deletion, microscopy) PMID:23697806
- SPOM_SPAC4F10.17: SPAC4F10.17delta (deletion, microscopy) PMID:23697806
- ofd2: ofd2delta (deletion, microscopy) PMID:23697806
- set6: set6delta (deletion, microscopy) PMID:23697806
- cuf1: cuf1delta (deletion, microscopy) PMID:23697806
- SPOM_SPBC36.11: SPBC36.11delta (deletion, microscopy) PMID:23697806
- eis1: eis1delta (deletion, microscopy) PMID:23697806
- aha1 (chaperone activator Aha1): aha1delta (deletion, microscopy) PMID:23697806
- nst1: nst1delta (deletion, microscopy) PMID:23697806
- SPOM_SPAC644.09: SPAC644.09delta (deletion, microscopy) PMID:23697806
- inp2 (myosin-binding vezatin family protein Inp2): inp2delta (deletion, microscopy) PMID:23697806
- SPOM_SPAC323.07C (MatE family transporter): SPAC323.07cdelta (deletion, microscopy) PMID:23697806
- caf16: caf16delta (deletion, microscopy) PMID:23697806
- rps29: rps29delta (deletion, microscopy) PMID:23697806
- hva22: hva22delta (deletion, microscopy) PMID:23697806
- msy2 (MS ion channel protein 2): msy2delta (deletion, microscopy) PMID:23697806
- dpp2: dpp2delta (deletion, microscopy) PMID:23697806
- atg101: atg101delta (deletion, microscopy) PMID:23697806
- puc1: puc1delta (deletion, microscopy) PMID:23697806; puc1delta (deletion, microscopy) PMID:8006074
- SPOM_SPAP8A3.07C: aro3delta (deletion, microscopy) PMID:23697806
- spo5: spo5delta (deletion, microscopy) PMID:23697806; spo5delta (deletion, microscopy) PMID:16896214
- plg7: plg7delta (deletion, microscopy) PMID:23697806
- mug182: mug182delta (deletion, microscopy) PMID:23697806
- rcf1: rcf1delta (deletion, microscopy) PMID:23697806
- css1: css1delta (deletion, microscopy) PMID:23697806
- skb5 (Shk1 kinase-binding protein 5): skb5delta (deletion, microscopy) PMID:23697806
- mug178: mug178delta (deletion, microscopy) PMID:23697806
- cao1: cao1delta (deletion, microscopy) PMID:23697806
- tah18: tah18delta (deletion, microscopy) PMID:23697806
- fra2: fra2delta (deletion, microscopy) PMID:23697806
- tdp1: tdp1delta (deletion, microscopy) PMID:23697806
- meu32: meu32delta (deletion, microscopy) PMID:23697806
- mrh5: mrh5delta (deletion, microscopy) PMID:23697806
- mei4: mei4delta (deletion, microscopy) PMID:23697806; mei4delta (deletion, microscopy) PMID:9528784
- SPOM_SPAC630.07C: SPAC630.07cdelta (deletion, microscopy) PMID:23697806
- ima1: ima1delta (deletion, microscopy) PMID:23697806
- cdc16: cdc16-116 (amino_acid_mutation, Not assayed or wild type, microscopy) PMID:20876564
- SPOM_SPCC126.12: SPCC126.12delta (deletion, microscopy) PMID:23697806
- atp7: atp7delta (deletion, microscopy) PMID:23697806
- SPOM_SPCC320.05: sul3delta (deletion, microscopy) PMID:23697806
- bqt2: bqt2delta (deletion, microscopy) PMID:23697806
- tit1: tit1delta (deletion, microscopy) PMID:23697806
- naa35 (NatC N-acetyltransferase complex subunit Mak10): naa35delta (deletion, microscopy) PMID:23697806
- SPOM_SPAC977.15: SPAC977.15delta (deletion, microscopy) PMID:23697806
- mug170: mug170delta (deletion, microscopy) PMID:23697806
- ecm29: ecm29delta (deletion, microscopy) PMID:23697806
- tim15: zim17delta (deletion, microscopy) PMID:23697806
- cor1: cor1delta (deletion, microscopy) PMID:23697806
- set13: set13delta (deletion, microscopy) PMID:23697806
- atf1: atf1delta (deletion, microscopy) PMID:23697806
- ede1: ede1delta (deletion, microscopy) PMID:23697806
- fmd2: fmd2delta (deletion, microscopy) PMID:23697806
- mfc1: mfc1delta (deletion, microscopy) PMID:23697806
- pxr1: pxr1delta (deletion, microscopy) PMID:23697806
- ure2: ure2delta (deletion, microscopy) PMID:23697806
- SPOM_SPCC965.09: SPCC965.09delta (deletion, microscopy) PMID:23697806
- rsv2: rsv2delta (deletion, microscopy) PMID:23697806
- SPOM_SPCC23B6.02C (ribosome large subunit export factor): ecm1delta (deletion, microscopy) PMID:23697806
- SPOM_SPAC22H12.03: pah2delta (deletion, microscopy) PMID:23697806
- SPOM_SPBPB2B2.05 (class I glutamine amidotransferase family protein): SPBPB2B2.05delta (deletion, microscopy) PMID:23697806
- SPOM_SPBC776.06C: SPBC776.06cdelta (deletion, microscopy) PMID:23697806
- SPOM_SPBC25B2.10: cru1delta (deletion, microscopy) PMID:23697806
- bbc1: bbc1delta (deletion, microscopy) PMID:23697806
- SPOM_SPBPB2B2.18: SPBPB2B2.18delta (deletion, microscopy) PMID:23697806
- hpz2: hpz2delta (deletion, microscopy) PMID:23697806
- mag1: mag1delta (deletion, microscopy) PMID:23697806
- tlh1: tlh1delta (deletion, microscopy) PMID:23697806
- bxi1: bxi1delta (deletion, microscopy) PMID:23697806
- SPOM_SPBC16G5.07C: sto1delta (deletion, microscopy) PMID:23697806
- ero11: ero11delta (deletion, microscopy) PMID:23697806
- stb3: stb3delta (deletion, microscopy) PMID:23697806
- SPOM_SPAC17A2.10C: SPAC17A2.10cdelta (deletion, microscopy) PMID:23697806
- nap1: nap1delta (deletion, microscopy) PMID:23697806; nap1delta (deletion, microscopy) PMID:18474252
- pcm2: pcm2delta (deletion, microscopy) PMID:23697806
- rox3: rox3delta (deletion, microscopy) PMID:23697806
- zip1: zip1delta (deletion, microscopy) PMID:23697806
- inh1 (ATPase inhibitor): inh1delta (deletion, microscopy) PMID:23697806
- izh2: izh2delta (deletion, microscopy) PMID:23697806
- mug177: mug177delta (deletion, microscopy) PMID:23697806
- yip5 (Rab GTPase-binding protein): yip5delta (deletion, microscopy) PMID:23697806
- tra1: tra1delta (deletion, microscopy) PMID:23697806
- tfg3: tfg3delta (deletion, microscopy) PMID:23697806
- SPOM_SPBC3H7.08C: mra2delta (deletion, microscopy) PMID:23697806
- rps2501: rps2501delta (deletion, microscopy) PMID:23697806
- tea5: tea5delta (deletion, microscopy) PMID:23697806
- fsv1 (SNARE Stx8): fsv1delta (deletion, microscopy) PMID:23697806; fsv1delta (deletion, microscopy) PMID:14575697
- svp26: svp26delta (deletion, microscopy) PMID:23697806
- sgf11: sgf11delta (deletion, microscopy) PMID:23697806
- SPOM_SPAC6C3.03C: SPAC6C3.03cdelta (deletion, microscopy) PMID:23697806
- dar2: dar2delta (deletion, microscopy) PMID:23697806
- omh5 (Golgi alpha-1,2-mannosyltransferase Omh5): omh5delta (deletion, microscopy) PMID:23697806; omh5delta (deletion, microscopy) PMID:19054127
- SPOM_SPCC16A11.03C: SPCC16A11.03cdelta (deletion, microscopy) PMID:23697806
- rad1: rad1delta (deletion, microscopy) PMID:23697806
- SPOM_SPAC1952.06C: SPAC1952.06cdelta (deletion, microscopy) PMID:23697806
- atg17: atg17delta (deletion, microscopy) PMID:23697806
- vps68: vps68delta (deletion, microscopy) PMID:23697806
- SPOM_SPAC2E1P3.01: SPAC2E1P3.01delta (deletion, microscopy) PMID:23697806
- arg12: arg12delta (deletion, microscopy) PMID:23697806
- SPOM_SPAC57A7.05: SPAC57A7.05delta (deletion, microscopy) PMID:23697806
- ure6: ure6delta (deletion, microscopy) PMID:23697806
- SPOM_SPCC576.02: SPCC576.02delta (deletion, microscopy) PMID:23697806
- erg5: erg5delta (deletion, microscopy) PMID:23697806
- ppr10: ppr10delta (deletion, microscopy) PMID:23697806
- tif512: tif512delta (deletion, microscopy) PMID:23697806
- psd3: psd3delta (deletion, microscopy) PMID:23697806
- bzz1: bzz1delta (deletion, microscopy) PMID:23697806
- pth3: pth3delta (deletion, microscopy) PMID:23697806
- ayr2: ayr2delta (deletion, microscopy) PMID:23697806
- rpn501: rpn501delta (deletion, microscopy) PMID:23697806
- SPOM_SPAC23C4.09C (chaperonin-containing T-complex associated protein): SPAC23C4.09cdelta (deletion, microscopy) PMID:23697806
- sur2 (sphingosine hydroxylase/sphingolipid delta-4 desaturase Sur2): sur2delta (deletion, microscopy) PMID:23697806
- oct1: oct1delta (deletion, microscopy) PMID:23697806
- tor1 (TORC2 serine/threonine protein kinase Tor1): tor1+ (wild_type, Knockdown, microscopy) PMID:19417002; tor1delta (deletion, microscopy) PMID:23697806; tor1delta (deletion, microscopy) PMID:11096119
- erv14: erv14delta (deletion, microscopy) PMID:23697806
- rec7: rec7delta (deletion, microscopy) PMID:23697806
- SPOM_SPCC1494.01 (Fe/ascorbate oxidoreductase family protein): SPCC1494.01delta (deletion, microscopy) PMID:23697806
- ppr3: ppr3delta (deletion, microscopy) PMID:23697806
- SPOM_SPAC24B11.05 (pyrimidine 5'-nucleotidase): ifn1delta (deletion, microscopy) PMID:23697806
- rga1: rga1delta (deletion, microscopy) PMID:23697806
- ppa1: ppa1delta (deletion, microscopy) PMID:23697806
- SPOM_SPCC584.03C: SPCC584.03cdelta (deletion, microscopy) PMID:23697806
- bud23: bud23delta (deletion, microscopy) PMID:23697806
- wtf23 (wtf meiotic drive antidote Wtf23;wtf meiotic drive poison Wtf23): wtf23delta (deletion, microscopy) PMID:23697806
- SPOM_SPAC1296.01C (phosphoacetylglucosamine mutase): SPAC1296.01cdelta (deletion, microscopy) PMID:23697806
- SPOM_SPCC1795.12C: SPCC1795.12cdelta (deletion, microscopy) PMID:23697806
- SPOM_SPAPB1A10.05: SPAPB1A10.05delta (deletion, microscopy) PMID:23697806
- pdk1: pdk1delta (deletion, microscopy) PMID:23697806
- SPOM_SPAC24H6.08: SPAC24H6.08delta (deletion, microscopy) PMID:23697806
- iph1: iph1delta (deletion, microscopy) PMID:23697806
- slx1: slx1delta (deletion, microscopy) PMID:23697806
- SPOM_SPBPB10D8.04C: ssu1delta (deletion, microscopy) PMID:23697806
- mug147 (protein mug147): mug147delta (deletion, microscopy) PMID:23697806
- SPOM_SPAC1805.16C: SPAC1805.16cdelta (deletion, microscopy) PMID:23697806
- rev7: rev7delta (deletion, microscopy) PMID:23697806
- pro1 (gamma-glutamyl phosphate reductase Pro1): pro1delta (deletion, microscopy) PMID:23697806
- SPOM_SPBPB10D8.05C: ssu2delta (deletion, microscopy) PMID:23697806
- ssm4: ssm4delta (deletion, microscopy) PMID:23697806
- spe1: spe1delta (deletion, microscopy) PMID:23697806
- csl4: csl4delta (deletion, microscopy) PMID:23697806
- SPOM_SPBC543.02C: SPBC543.02cdelta (deletion, microscopy) PMID:23697806; SPBC543.02cdelta (deletion, microscopy) PMID:15797925
- gpd2: gpd2delta (deletion, microscopy) PMID:23697806
- rnh202: rnh202delta (deletion, microscopy) PMID:23697806
- rpl29: rpl29delta (deletion, microscopy) PMID:23697806
- pwi1: pwi1delta (deletion, microscopy) PMID:23697806
- SPOM_SPCC4G3.12C: SPCC4G3.12cdelta (deletion, microscopy) PMID:23697806
- bud6: bud6delta (deletion, microscopy) PMID:23697806
- SPOM_SPAC16A10.01: SPAC16A10.01delta (deletion, microscopy) PMID:23697806
- rps601: rps601delta (deletion, microscopy) PMID:23697806
- SPOM_SPBC106.03: SPBC106.03delta (deletion, microscopy) PMID:23697806
- sir2: sir2delta (deletion, microscopy) PMID:23697806
- lem2 (LEM domain nuclear inner membrane protein Heh1/Lem2): lem2delta (deletion, microscopy) PMID:23697806
- atg16 (protein Atg16): atg16delta (deletion, microscopy) PMID:23697806
- ubp11: ubp11delta (deletion, microscopy) PMID:23697806
- alx1: alx1delta (deletion, microscopy) PMID:23697806
- ept1: ept1delta (deletion, microscopy) PMID:23697806
- srp40: srp40delta (deletion, microscopy) PMID:23697806
- drs1: drs1delta (deletion, microscopy) PMID:23697806
- SPOM_SPAC1002.20: SPAC1002.20delta (deletion, microscopy) PMID:23697806
- puf5: puf5delta (deletion, microscopy) PMID:23697806
- rcm1: rcm1delta (deletion, microscopy) PMID:23697806
- SPOM_SPCC285.04: SPCC285.04delta (deletion, microscopy) PMID:23697806
- gmh6: gmh6delta (deletion, microscopy) PMID:23697806
- osm1: osm1delta (deletion, microscopy) PMID:23697806
- gcn3 (translation initiation factor eIF2B alpha subunit Gcn3): gcn3delta (deletion, microscopy) PMID:23697806
- mug37: mug37delta (deletion, microscopy) PMID:23697806
- erg4: erg4delta (deletion, microscopy) PMID:23697806
- loc1: loc1delta (deletion, microscopy) PMID:23697806
- cys12 (cysteine synthase-like protein Cys12): cys12delta (deletion, microscopy) PMID:23697806
- SPOM_SPCC553.12C: SPCC553.12cdelta (deletion, microscopy) PMID:23697806
- egt2: egt2delta (deletion, microscopy) PMID:23697806
- rps2802: rps2802delta (deletion, microscopy) PMID:23697806
- fur4: fur4delta (deletion, microscopy) PMID:23697806
- sec28: sec28delta (deletion, microscopy) PMID:23697806
- apl1: apl1delta (deletion, microscopy) PMID:23697806
- pcl1: pcl1delta (deletion, microscopy) PMID:23697806
- tyw1: tyw1delta (deletion, microscopy) PMID:23697806
- SPOM_SPAC513.04 (uncharacterized protein): SPAC513.04delta (deletion, microscopy) PMID:23697806
- hsp3103: hsp3103delta (deletion, microscopy) PMID:23697806
- SPOM_SPAC56E4.07: SPAC56E4.07delta (deletion, microscopy) PMID:23697806
- mep33: mep33delta (deletion, microscopy) PMID:23697806
- set2: set2delta (deletion, microscopy) PMID:23697806
- dbl5: dbl5delta (deletion, microscopy) PMID:23697806
- SPOM_SPAC1F7.10: SPAC1F7.10delta (deletion, microscopy) PMID:23697806
- wdr21: wdr21delta (deletion, microscopy) PMID:23697806
- atg13: atg13delta (deletion, microscopy) PMID:23697806
- eft201: eft201delta (deletion, microscopy) PMID:23697806
- pan6: pan6delta (deletion, microscopy) PMID:23697806
- tea3: tea3delta (deletion, microscopy) PMID:23697806
- cid13: cid13delta (deletion, microscopy) PMID:23697806
- bmt2 (rRNA (adenine) methyltransferase Bmt2): bmt2delta (deletion, microscopy) PMID:23697806
- SPOM_SPCC5E4.10C: saf6delta (deletion, microscopy) PMID:23697806
- dsc2: dsc2delta (deletion, microscopy) PMID:23697806
- aim21: aim21delta (deletion, microscopy) PMID:23697806
- ppk33: ppk33delta (deletion, microscopy) PMID:23697806
- amt1: amt1delta (deletion, microscopy) PMID:23697806
- snd301: snd301delta (deletion, microscopy) PMID:23697806
- tos4: tos4delta (deletion, microscopy) PMID:23697806
- are2: are2delta (deletion, microscopy) PMID:23697806
- mfs2: mfs2delta (deletion, microscopy) PMID:23697806
- gid4: gid4delta (deletion, microscopy) PMID:23697806
- shu1: shu1delta (deletion, microscopy) PMID:23697806
- ubc8: ubc8delta (deletion, microscopy) PMID:23697806
- nup82: nup82delta (deletion, microscopy) PMID:23697806
- sro1: sro1delta (deletion, microscopy) PMID:23697806
- SPOM_SPAC11E3.10: SPAC11E3.10delta (deletion, microscopy) PMID:23697806
- SPOM_SPBC530.02 (transporter): SPBC530.02delta (deletion, microscopy) PMID:23697806
- deg1: deg1delta (deletion, microscopy) PMID:23697806
- SPOM_SPBC1348.10C (phospholipase): SPBC1348.10cdelta (deletion, microscopy) PMID:23697806
- SPOM_SPAC23H3.11C: max1delta (deletion, microscopy) PMID:23697806
- SPOM_SPAC4G8.08: mrs4delta (deletion, microscopy) PMID:23697806
- cfh2: cfh2delta (deletion, microscopy) PMID:23697806
- ppr8 (PPR repeat-containing protein Ppr8): ppr8delta (deletion, microscopy) PMID:23697806
- crs1: crs1delta (deletion, microscopy) PMID:23697806
- cuf2: cuf2delta (deletion, microscopy) PMID:23697806
- pcs60: pcs60delta (deletion, microscopy) PMID:23697806; pcs60delta (deletion, microscopy) PMID:15797925
- sea2: sea2delta (deletion, microscopy) PMID:23697806
- SPOM_SPAC688.03C (AMMECR1 family protein): SPAC688.03cdelta (deletion, microscopy) PMID:23697806
- eti1: eti1delta (deletion, microscopy) PMID:23697806
- bcp1: bcp1delta (deletion, microscopy) PMID:23697806
- rga2: rga2delta (deletion, microscopy) PMID:11737264
- nnt1: efm7delta (deletion, microscopy) PMID:23697806
- prz1: prz1delta (deletion, microscopy) PMID:23697806
- pfl5: pfl5delta (deletion, microscopy) PMID:23697806
- tco1: tco1delta (deletion, microscopy) PMID:23697806
- bub1: bub1delta (deletion, microscopy) PMID:23697806
- top1: top1delta (deletion, microscopy) PMID:23697806
- mcp4: mcp4delta (deletion, microscopy) PMID:23697806
- tim11: tim11delta (deletion, microscopy) PMID:23697806
- nhp6: nhp6delta (deletion, microscopy) PMID:23697806
- fmo1: fmo1delta (deletion, microscopy) PMID:23697806
- SPOM_SPBC1709.16C (aromatic ring-opening dioxygenase): SPBC1709.16cdelta (deletion, microscopy) PMID:23697806
- gnr1: gnr1delta (deletion, microscopy) PMID:23697806
- syj2: syj2delta (deletion, microscopy) PMID:23697806
- SPOM_SPBC32H8.01C: vfa1delta (deletion, microscopy) PMID:23697806
- dcr2: dcr2delta (deletion, microscopy) PMID:23697806
- ast1: ast1delta (deletion, microscopy) PMID:23697806
- bun107 (WD repeat-containing protein): bun107delta (deletion, microscopy) PMID:23697806
- thi201: thi201delta (deletion, microscopy) PMID:23697806
- SPOM_SPBC25B2.08: SPBC25B2.08delta (deletion, microscopy) PMID:23697806
- SPOM_SPAC18G6.12C (uncharacterized protein): SPAC18G6.12cdelta (deletion, microscopy) PMID:23697806
- hrp1: hrp1delta (deletion, microscopy) PMID:23697806
- dph1 (diphthamide biosynthesis protein Dph1): dph1delta (deletion, microscopy) PMID:23697806
- trm141: trm141delta (deletion, microscopy) PMID:23697806
- rhp16: rhp16delta (deletion, microscopy) PMID:23697806
- SPOM_SPAC7D4.05: SPAC7D4.05delta (deletion, microscopy) PMID:23697806
- SPOM_SPCC1620.12C: SPCC1620.12cdelta (deletion, microscopy) PMID:23697806
- hot15: hot15delta (deletion, microscopy) PMID:23697806
- atg1801: atg1801delta (deletion, microscopy) PMID:23697806
- SPOM_SPACUNK4.13C: ola2delta (deletion, microscopy) PMID:23697806
- SPOM_SPCC297.06C: SPCC297.06cdelta (deletion, microscopy) PMID:23697806
- prr1: prr1delta (deletion, microscopy) PMID:23697806
- SPOM_SPAC18B11.09C: SPAC18B11.09cdelta (deletion, microscopy) PMID:23697806
- SPOM_SPAC607.07C: SPAC607.07cdelta (deletion, microscopy) PMID:23697806
- hus1: hus1delta (deletion, microscopy) PMID:23697806
- vps20: vps20delta (deletion, microscopy) PMID:23697806
- isp7 (2-oxoglutarate-Fe(2+) oxygenase superfamily protein): isp7delta (deletion, microscopy) PMID:23697806
- spo12: spo12delta (deletion, microscopy) PMID:23697806; spo12delta (deletion, microscopy) PMID:11085271
- SPOM_SPCC777.03C: SPCC777.03cdelta (deletion, microscopy) PMID:23697806
- rpl2502: rpl2502delta (deletion, microscopy) PMID:23697806
- dcc1: dcc1delta (deletion, microscopy) PMID:23697806
- snz1: snz1delta (deletion, microscopy) PMID:23697806
- mex67: mex67delta (deletion, microscopy) PMID:23697806
- SPOM_SPAC1B3.20: SPAC1B3.20delta (deletion, microscopy) PMID:23697806
- SPOM_SPCC622.14: SPCC622.14delta (deletion, microscopy) PMID:23697806
- arz1 (armadillo repeat-containing zfs1 target protein 1): arz1delta (deletion, microscopy) PMID:23697806
- plb2: plb2delta (deletion, microscopy) PMID:23697806
- rpl801: rpl801delta (deletion, microscopy) PMID:23697806
- acl2: acl2delta (deletion, microscopy) PMID:23697806
- omt2: omt2delta (deletion, microscopy) PMID:23697806
- wdr8: wdr8delta (deletion, microscopy) PMID:23697806
- rst2: rst2delta (deletion, microscopy) PMID:23697806; rst2delta (deletion, microscopy) PMID:10982411
- ctr4: ctr4delta (deletion, microscopy) PMID:23697806
- rps402: rps402delta (deletion, microscopy) PMID:23697806
- ste24: ste24delta (deletion, microscopy) PMID:23697806
- ppp16: ppp16delta (deletion, microscopy) PMID:23697806
- air1: air1delta (deletion, microscopy) PMID:23697806
- atf21: atf21delta (deletion, microscopy) PMID:23697806
- rps801 (40S ribosomal protein eS8): rps801delta (deletion, microscopy) PMID:23697806
- SPOM_SPBC359.01: SPBC359.01delta (deletion, microscopy) PMID:23697806
- vhc1: vhc1delta (deletion, microscopy) PMID:23697806
- abp1: abp1delta (deletion, microscopy) PMID:23697806
- emc7: emc7delta (deletion, microscopy) PMID:23697806
- SPOM_SPAC19B12.07C: SPAC19B12.07cdelta (deletion, microscopy) PMID:23697806
- SPOM_SPBC24C6.09C: SPBC24C6.09cdelta (deletion, microscopy) PMID:23697806
- ysp2: ysp2delta (deletion, microscopy) PMID:23697806
- atg7: atg7delta (deletion, microscopy) PMID:23697806
- dal2: dal2delta (deletion, microscopy) PMID:23697806
- rpl2001: rpl2001delta (deletion, microscopy) PMID:23697806
- ifs1: ifs1delta (deletion, microscopy) PMID:23697806
- cdm1: cdm1delta (deletion, microscopy) PMID:23697806; cdm1delta (deletion, cell growth assay) PMID:9799358
- SPOM_SPCC16C4.04: pex26delta (deletion, microscopy) PMID:23697806
- his7: his7delta (deletion, microscopy) PMID:23697806

Phenotype: viable vegetative cell with normal cell morphology
A cell phenotype observed in the vegetative growth phase of the life cycle in which a cell has normal volume, dimensions and shape, and is viable.
Identifier: FYPO:0002177
Synonyms: viable vegetative cell with normal cell shape and size; viable vegetative cell with normal morphology
Parent terms: is a normal vegetative cell morphology; is a viable vegetative cell
